Set: Ethchlorvynol
Species: Homo sapiens
Database: Harmonizome dataset DrugBank Drug Targets
Link: http://www.drugbank.ca/drugs/DB00189
Set type: drug
Association: protein-drug associations by manual literature curation
Measurement: association by literature curation

Genes (16):
GABRG3 GABRG2 GABRA5 GABRP GABRQ GABRB2 GABRA4 GABRB3 GABRA3 GABRD GABRA6 GABRE GABRA1 GABRG1 GABRB1 GABRA2
